GO term: Ric1-Rgp1 guanyl-nucleotide exchange factor complex
Species: Homo sapiens
Database: Gene Ontology annotations
Description: A protein complex that acts as a nucleotide exchange factor for the GTPase Ypt6p, and is required for fusion of endosome-derived vesicles with the Golgi.
Identifier: GO:0034066
Parent terms: is a guanyl-nucleotide exchange factor complex; part of Golgi apparatus
Aspect: cellular component
Evidence codes: IBA biological aspect of ancestor; IDA direct assay; IEA electronic annotation; IPI physical interaction

Genes annotated directly (2):
- RGP1 (RGP1 partner of RAB6A GEF complex): part of, IDA PMID:23091056; IPI PMID:23091056; IBA
- RIC1 (RIC1 partner of RAB6A GEF complex): part of, IDA PMID:23091056; IPI PMID:23091056; IEA; IBA
